Organism: Homo sapiens
Source: Harmonizome dataset Pathway Commons Protein-Protein Interactions
Set type: interacting protein
Association: protein-protein associations from low-throughput or high-throughput protein-protein interaction data
Measurement: association by data aggregation

Genes (629):
ACADM, ACOX1, ACTA2, ACTB, ACTBL2, ACTG1, ACTN1, ACTN4, ADD1, AGL, AGO1, AGO2, AGR2, AHCY, AHNAK, AIFM1, AKT1, ALB, ALDH2, ALDH3A2, ALDH9A1, ALDOC, ALYREF, AMPD1, ANK2,
ANP32B, ANXA1, ANXA11, ANXA2, ANXA4, ANXA7, AP1B1, AP2A2, AP2B1, AP3D1, AP3S1, APEX1, APOBEC3B, ARF1, ARHGDIB, ARHGEF10L, ARL2, ATG3, ATG4B, ATG7, ATP1A1, ATP1B3, ATP5F1A, ATP5F1B, ATP5F1C,
ATP5MG, ATP5PO, ATP6V1A, ATP6V1B2, ATP6V1C1, ATP6V1E1, AXIN1, BCKDHA, BPNT1, BRIX1, BUB3, C11ORF48, C18orf32, C1QBP, CAD, CALML5, CALR, CAMK2G, CAND1, CANX, CAPZA1, CAPZA2, CAPZB, CARM1, CASP10,
CAT, CBR3, CCT2, CCT3, CCT4, CCT8, CD44, CD46, CD63, CD9, CDC42, CDC5L, CDCP1, CDK2, CDK4, CFL1, CHMP2A, CIRBP, CLIC1, CLTA, CLTC, CLTCL1, COBLL1, COMMD5, COPB1,
COPZ1, COXFA4, CPSF6, CRKL, CSE1L, CSK, CST4, CSTA, CSTB, CTNNA1, CTPS1, CTSA, CTSD, CUL3, CYFIP1, CYP2C8, CYP4Z2P, DAZAP1, DCD, DDB1, DDOST, DDX1, DDX17, DDX21, DDX3X,
DDX5, DGAT2L7P, DHX15, DHX30, DHX9, DLAT, DLD, DNAJB1, DNAJC10, DNM1L, DNM2, DOK1, DSC2, DSG1, DSP, DSTN, DTYMK, DUT, DYNC1H1, ECH1, EEF1A1, EEF1A2, EEF1B2, EEF1G, EEF2,
EFTUD2, EHD1, EHD4, EIF3M, EIF4A1, EIF5A, EIF5A2, ELAVL1, ENO1, ENO2, EPB41L1, EPB41L2, EPCAM, EPDR1, EPPK1, EWSR1, EXOSC9, EZR, F7, FAM91A1, FASN, FCHO2, FCSK, FLCN, FLG2,
FLNA, FLNB, FLNC, FNIP1, FNTA, FTSJ3, FUS, G3BP1, GABARAP, GABARAPL1, GABARAPL2, GAPDH, GART, GET3, GFAP, GPA33, GPC6, GRWD1, GSK3B, GSN, GSTP1, GTF2I, GYG1, GYS1, H1-10,
H1-2, H2AC4, H2BC13, H2BC21, H4C6, HACD3, HADHA, HADHB, HLA-A, HNRNPA1, HNRNPA2B1, HNRNPA3, HNRNPAB, HNRNPC, HNRNPD, HNRNPDL, HNRNPF, HNRNPH1, HNRNPH2, HNRNPH3, HNRNPK, HNRNPL, HNRNPM, HNRNPR, HNRNPU,
HNRNPUL1, HPRT1, HSD17B10, HSD17B4, HSP90AA1, HSP90AA2P, HSP90AB1, HSP90B1, HSPA1B, HSPA1L, HSPA4, HSPA5, HSPA6, HSPA7, HSPA8, HSPA9, HSPB1, HSPD1, HSPE1, HSPH1, IFRD1, IGF2BP1, IGF2BP2, IGF2BP3, IGHG2,
IGHM, IGKV1-5, ILF2, ILF3, IMPDH2, IPO5, IQGAP1, IQGAP2, ITGA2, ITGA3, ITGA6, ITGAV, ITGB1, ITGB4, ITGB5, IWS1, JUP, KARS1, KBTBD6, KEAP1, KHDRBS1, KHSRP, KIF5B, KLC1, KPNB1,
KRAS, KRT1, KRT10, KRT13, KRT14, KRT16, KRT17, KRT2, KRT24, KRT3, KRT4, KRT5, KRT6A, KRT6B, KRT6C, KRT75, KRT76, KRT77, KRT82, KRT9, KYAT3, LAMP1, LASP1, LDHA, LDHB,
LETM2, LGALS3BP, LGALS4, LGALS7B, LGMN, LMNA, LPCAT2, LSM2, LYAR, MAPK1, MAPK3, MAPRE1, MATR3, MCAM, MCM3, MCM5, MDH2, MIF, MOGS, MOV10, MSN, MTHFD1, MUC13, MX1, MYBBP1A,
MYH14, MYH9, MYL12A, MYL6, MYL6B, MYO1A, NACA, NAP1L1, NBR1, NCAPG, NCOA7, NEDD4, NEK9, NIF3L1, NIPSNAP1, NIPSNAP2, NME1, NPM1, NSMAF, NUCLEOLIN, NUDT1, NUDT21, NUP210, NUP214, NUP88,
NXF1, PABPC1, PABPC4, PABPN1, PAICS, PCBD1, PCBP1, PCBP2, PCNA, PDCD10, PDIA3, PDIA6, PFN1, PFN2, PGAM2, PGK1, PHACTR4, PHB1, PHGDH, PIP, PITPNB, PKM, PKP1, PLAA, PLCB3,
PLEC, PLOD1, PLOD3, PLS3, POF1B, POLR2A, PPIA, PPL, PPP1CA, PPP2CA, PPP2R1A, PPP2R2A, PPP2R2B, PPP5C, PRDX1, PRDX2, PRDX3, PRDX4, PRDX6, PRKCI, PRKDC, PRMT1, PRMT5, PRPF19, PRPF38B,
PRPF39, PRPH, PRRC2C, PSMA6, PSMB1, PSMB2, PSMB5, PSMC3, PTBP1, PTGES2, PTTG1IP, PWP1, QPCT, RAB11A, RAB12, RAB14, RAB1A, RAB33B, RAB39A, RAB5B, RAB5C, RAB6A, RAB7A, RABIF, RAC1,
RAC2, RACK1, RAN, RANBP6, RBBP4, RBBP6, RBM14, RBM34, RBM39, RBMXL2, RCBTB1, RCC2, RCN2, RDX, RHOB, RIGI, RO60, RPH3A, RPL10A, RPL10L, RPL11, RPL12, RPL13, RPL13A, RPL14,
RPL15, RPL18, RPL19, RPL21, RPL22, RPL23A, RPL24, RPL27, RPL3, RPL30, RPL31, RPL36, RPL4, RPL5, RPL6, RPL7A, RPL8, RPLP0, RPLP1, RPLP2, RPN1, RPS10, RPS13, RPS14, RPS16,
RPS17, RPS18, RPS19, RPS2, RPS20, RPS23, RPS24, RPS3, RPS4X, RPS5, RPS6, RPS7, RPS8, RPS9, RPTN, RRAS, RSL1D1, RSU1, RTCB, RUVBL2, S100A11, S100A16, S100A8, S100A9, SAMHD1,
SART3, SDCBP, SDHA, SDHB, SEC23A, SEC24A, SEC24B, SEC24C, SEC31A, SELENBP1, SEPTIN2, SEPTIN7, SEPTIN9, SERBP1, SERPINB13, SERPINB2, SERPINB3, SERPINB4, SET, SETD3, SF3B3, SFN, SFPQ, SH3GL2, SLC1A5,
SLC25A11, SLC25A3, SLC25A5, SLC2A1, SLC2A14, SLC2A3, SLC7A1, SNRNP200, SNRNP70, SNRPB, SNRPC, SNRPD1, SNRPD2, SNRPD3, SNRPE, SNRPG, SNX1, SNX2, SPTAN1, SPTBN1, SQSTM1, SRP14, SRP68, SRP72, SRRT,
SRSF1, SRSF3, SRSF5, SRSF7, SSB, SSBP1, SSR4, STBD1, STIP1, STX3, SUPT16H, SYNCRIP, SYNGR2, TAF15, TAGLN2, TBC1D2B, TCP1, TENM3, TEX10, TF, TFG, TFRC, TGM1, TIA1, TIAL1,
TIMM50, TKFC, TLN1, TMED10, TMEM160, TNPO1, TNRC6B, TOMM34, TOMM70, TOP1, TPM3, TRA2A, TRAP1, TRIM21, TRIM28, TUBA1C, TUBA4A, TUBB, TUBB1, TUBB4B, TXN, U2AF2, U2SURP, UBA52, UBC,
UBE2O, UBL4A, UBQLN1, UBQLN2, UBXN1, USO1, VDAC2, VIM, VSNL1, VTN, WASHC4, WBP2, WDR11, WDR45B, WDR77, WNK1, XPO1, XPO4, XPO5, XPO7, XPOT, XRCC6, XRN2, YAE1, YTHDC2,
YWHAB, YWHAE, YWHAZ, ZWILCH

Gene set: RAB15
RAB15, member RAS oncogene family.  (NCBI Entrez Gene Database, 376267)
Link: http://www.ncbi.nlm.nih.gov/gene/376267
